# 19797726-SuppTable5

Organism: Homo sapiens
Source: Harmonizome dataset GeneSigDB Published Gene Signatures
Set type: PubMedID
Association: gene-PubMedID associations by PubMedID of publication reporting gene signature
Measurement: association by data aggregation

Genes (17):
- CD28 (CD28 molecule)
- CD3D (CD3 delta subunit of T-cell receptor complex)
- CD3E (CD3 epsilon subunit of T-cell receptor complex)
- CD3G (CD3 gamma subunit of T-cell receptor complex)
- CD4 (CD4 molecule)
- CD40LG (CD40 ligand)
- CD8A (CD8 subunit alpha)
- CD8B (CD8 subunit beta)
- CTLA4 (cytotoxic T-lymphocyte associated protein 4)
- ICOS (inducible T cell costimulator)
- IL13 (interleukin 13)
- IL17A (interleukin 17A)
- IL2 (interleukin 2)
- IL2RA (interleukin 2 receptor subunit alpha)
- IL4 (interleukin 4)
- IL5 (interleukin 5)
- THY1 (Thy-1 cell surface antigen)

Study: PMID:19797726
Link: http://genesigdb.org/genesigdb/signaturedetail.jsp?signatureId=19797726-SuppTable5
